PMC12854009-ART-78-105-s003.pdf-2-ATF6_ATF6
Homo sapiens, Harmonizome dataset Rummagene Transcription Factor Associations 2026

Study: PMC12854009
Set type: transcription factor
Association: gene-transcription factor associations from automated text-mining of biomedical literature
Measurement: association by text-mining

Genes (39):
SDCBP MGAT1 MEF2A H3-3B BMP2K ITPR2 EPS15 DNAAF9 CELF2 PLCG2 FCHSD2 ELMO1 MERTK CLK1 SOCS3 FRMD4A PICALM MRPL18 ETF1 MRPS6 TBC1D22A FKBP5 MAPK6 FRMD4B SLC25A33
ARL8B CDKN1A CYB5D1 MYO5A GPBP1 FLI1 TCF12 MEF2C LRMDA BTG2 SLC16A10 RELB SRGN TBXAS1
